# ELMOD2

Organism: Homo sapiens
Source: miEAA, miRTarBase mature

microRNAs (33):
- hsa-let-7b-5p
- hsa-miR-1-3p
- hsa-miR-10a-3p
- hsa-miR-1267
- hsa-miR-1468-3p
- hsa-miR-19a-3p
- hsa-miR-19b-3p
- hsa-miR-30a-5p
- hsa-miR-3121-3p
- hsa-miR-3529-5p
- hsa-miR-367-5p
- hsa-miR-3691-3p
- hsa-miR-379-5p
- hsa-miR-3973
- hsa-miR-411-5p
- hsa-miR-4451
- hsa-miR-4536-5p
- hsa-miR-4650-3p
- hsa-miR-4652-3p
- hsa-miR-4668-3p
- hsa-miR-4698
- hsa-miR-4733-5p
- hsa-miR-4778-5p
- hsa-miR-548aj-5p
- hsa-miR-548aw
- hsa-miR-548c-3p
- hsa-miR-548f-5p
- hsa-miR-548g-5p
- hsa-miR-548x-5p
- hsa-miR-5680
- hsa-miR-595
- hsa-miR-605-5p
- hsa-miR-653-5p
